ecdysteroid 2-hydroxylase activity
Drosophila melanogaster, Gene Ontology annotations

Catalysis of the hydroxylation of an ecdysteroid at carbon position 2.

Identifier: GO:0042768
Parent terms: is a steroid hydroxylase activity; is a oxidoreductase activity, acting on paired donors, with incorporation or reduction of molecular oxygen, reduced iron-sulfur protein as one donor, and incorporation of one atom of oxygen
Aspect: molecular function
Evidence codes: IDA direct assay; IEA electronic annotation

Genes annotated directly (1):
- sad (shadow): enables, IDA PMID:12177427; IEA
